# mmu-miR-532-5p

Organism: Mus musculus
Source: DIANA-TarBase v9

Targets supported by HITS-CLIP (383):
Ablim3, Acvr1, Adam15, Afap1l2, Agap1, Ago1, Ago3, AI182371, Akap11, Akap13, Akap9, Aldh1a7, Aldh3a2, Alg14, Amer1, Ammecr1, Ankra2, Ankrd12, Aox3, Ap3m2, Apob, Appbp2, Arfgef1, Arfgef2, Arhgdib,
Arhgef12, Arid2, Arid5b, Ark2n, Arrdc3, Atp11a, Atp1b1, Atp7a, Atraid, Atrx, AU018091, B4galt5, Baz2b, Bcl2l2, Birc6, Braf, Brwd1, Btbd7, C1galt1, C1qtnf3, C2cd5, C3, C4b, Cars2, Casc3,
Cd2ap, Cd53, Cdh13, Cdk17, Cdsn, Cebpa, Cep170, Cep43, Ces3a, Cfap418, Chd2, Chd8, Chd9, Clcn3, Clip1, Clock, Clpx, Cmpk1, Cog6, Comtd1, Coro2b, Cpeb3, Cpeb4, Cps1, Crebrf,
Csgalnact2, Ctdspl2, Ctsc, Cttnbp2nl, Cyp1a2, Dcaf12, Dcbld2, Ddhd1, Ddx46, Dennd2b, Dennd5b, Dgkd, Dhps, Dido1, Dip2b, Dlgap4, Dnaja3, Dot1l, Dpysl2, Dst, Dstyk, Dusp11, E2f3, Ebf3, Ehhadh,
Eif5b, Elk1, Elmod2, Ep300, Esrp2, Exd2, Eya1, F7, Fabp1, Fam171a2, Fbxo21, Fbxw7, Fcho2, Fech, Fgd4, Fryl, Fyttd1, Fzd7, Gabpb2, Galc, Gatd1, Glmn, Gls2, Glul, Gm20431,
Gm45713, Grk5, Gtf3c2, Gucd1, H4c8, H4c9, Hbegf, Herc1, Hivep2, Hoxc6, Hps3, Hsd17b11, Hsd17b7, Hsd3b5, Htt, Igdcc4, Igf1r, Igsf8, Iigp1, Inhba, Ints13, Irf2bp2, Isoc2a, Itih3, Itsn2,
Iws1, Jag1, Kalrn, Kdm6a, Kdm7a, Khdrbs3, Klc1, Klf13, Klf7, Klhl30, Kmt2c, Kmt2d, Kpna3, Lactb2, Larp4b, Lcat, Lcor, Ldhd, Lifr, Limk2, Lnpep, Lpin1, Lpin2, Lrch2, Lrp5,
Luzp1, Lyn, Lypla1, Magi3, Marchf6, Marchf7, Mau2, Mdn1, Med7, Mef2c, Met, Metrnl, Mex3a, Mff, Mgam, Mgat3, Mib1, Mical2, Mindy3, Mkln1, Mrps2, Mtarc1, Musk, Mycbp2, Myh1,
Myh3, Mylip, Myo9a, Myod1, Naa15, Nbas, Nbea, Ncdn, Ncoa7, Ncor2, Ndfip1, Ndrg4, Neo1, Nfat5, Nfya, Nop58, Nsd3, Nufip2, Oplah, P2rx4, Pah, Pakap, Pcgf3, Pde3a, Pde3b,
Pdhb, Pdhx, Pds5a, Pdzd8, Peak1, Phf21a, Pid1, Pik3r3, Pikfyve, Plxna4, Plxnd1, Pnkd, Pnpla8, Pomgnt1, Ppil4, Ppip5k2, Ppp2r2a, Prkce, Prr14l, Prrc2c, Pten, Ptk2b, Ptpn4, Ptpn9, Pura,
Purb, Pwwp2a, Pzp2, Rab22a, Rab23, Ranbp9, Rapgef4, Rassf5, Rb1cc1, Rbm12, Rbm19, Rbm47, Rc3h2, Rcor1, Rev3l, Rida, Rnf121, Rnf43, Rnf44, Rock1, Rock2, Rsbn1, Rsf1, Samd8, Sardh,
Scarb2, Sel1l, Sephs1, Sertad2, Sestd1, Sidt2, Siglec1, Sirt7, Six4, Slc10a1, Slc12a6, Slc29a3, Slc33a1, Slc35e4, Slc39a14, Slc4a7, Slc5a3, Slc71a2, Slc9a6, Slmap, Sltm, Smcr8, Snx13, Snx30, Snx33,
Sorbs2, Spen, Sptlc2, Ssh2, Stk17b, Strn3, Stxbp5, Tacc1, Tanc2, Tbcd, Tdrd3, Tead1, Tet3, Tgfb2, Tgfbr1, Timm17b, Tiprl, Tlk1, Tlr4, Tmem205, Tmem33, Tmem39a, Tmem86b, Tmf1, Tmod1,
Tnf, Tnni2, Tnrc6a, Top2b, Trak1, Trim72, Trio, Trub1, Tsc1, Tshz3, Ttf2, Ttn, Uba5, Uba6, Ube3a, Ube3c, Ubr2, Ubr3, Ubr4, Ubxn7, Uchl5, Uimc1, Ulk3, Upp2, Uqcc1,
Urad, Uroc1, Usp24, Usp31, Usp32, Usp46, Utrn, Vezf1, Wars1, Washc4, Xdh, Yipf6, Yy1, Zbtb1, Zbtb11, Zbtb20, Zbtb34, Zbtb39, Zcchc14, Zdhhc17, Zdhhc21, Zdhhc6, Zfhx3, Zfp148, Zfp276,
Zfp451, Zfp568, Zfp644, Zfp710, Zhx1, Zmym2, Znfx1, Znrf1

Targets supported by HITS-CLIP, sRNA-Seq (182):
Bclaf1, Pdcd6ip, Psmc3, Fam168b, Sec62, Bcl9l, Arhgdia, Tnks2, Eif1b, Hmgcr, Cdc42ep3, Srrm1, Acat2, Col6a3, Smarca4, Anxa1, Brd1, Rer1, Scaf11, Tpr, Mex3c, Asah1, Cnot1, Gpt2, Usp47,
Amotl2, Cat, Tpm1, Igfbp4, Dctn2, Comt, Tceal8, Ryk, Sec31a, Cd47, Plcg1, Ergic3, Rtp4, Csnk2b, Srebf2, Ap2a2, Mob1a, Dennd5a, Cript, Myh9, Hif1a, Tardbp, Pdap1, Plpp1, Emc2,
Lgals8, Cdh2, Smc4, Ssr3, Kif5b, Mtmr3, Wdr45b, Sh3bgrl, Fkbp10, Myadm, Ubqln1, Elovl5, Stk24, Setd5, Ahnak, Hnrnpa2b1, Hsp90ab1, Dnaja2, Pmpca, Smap1, Copb2, Exosc10, Uhrf2, Adipor2, Eif5,
Dhx9, Ankrd50, Tns2, Flii, Eif4enif1, Srebf1, Trip12, Rps3, Tubb5, Acly, Arl6ip5, Ltbp1, Sptan1, Pum2, Slc25a3, Cotl1, Lrp1, Col1a2, Ccdc80, Golt1b, Psmb6, Tax1bp1, Api5, G3bp1, Ncam1,
Fam3c, Pafah1b1, Ddx5, Tubb4b, Seh1l, Hjurp, Hsd17b12, Rps2, Grsf1, Ddx6, Ubap2, Rab11a, Snx2, Gnas, Pitpna, Ogt, Eif3b, Cic, Pdia6, Gfpt1, Slc25a1, Smarcc1, Fermt2, Eif4g2, Cox7a2,
Psmd1, Psmb5, Huwe1, Ctsz, Fam32a, Mtrex, Nrp2, Smc3, Pxdn, Iars1, Wls, Slc38a2, Fam91a1, Zfp207, Hmgcs1, Midn, Tbc1d15, Ptpn12, Emc3, Col12a1, Nap1l1, Map3k3, Plxnb2, Col5a1, Gsk3a,
Notch2, Clu, Son, Ctnna1, Eif2s1, Erbin, Tab2, Mdh2, Akt1, Frmd4a, Atp5f1a, Cul7, Cnn3, Fasn, Poldip3, Col3a1, Cyba, Slc25a5, Vps26a, Lamc1, Hspd1, Usp19, Dync1h1, Piezo1, Tln1,
Cnbp, Zeb1, Uso1, Mlf2, Chd4, Oat, Abl1

Targets supported by qCLASH (6):
- Fxr1 (FMR1 autosomal homolog 1)
- Snrnp200 (small nuclear ribonucleoprotein 200 (U5))
- Hif1an (hypoxia-inducible factor 1, alpha subunit inhibitor)
- mt-Co1 (cytochrome c oxidase I, mitochondrial)
- Sox12 (SRY (sex determining region Y)-box 12)
- Vars1 (valyl-tRNA synthetase 1)
